Organism: Danio rerio
Source: ZFIN single-gene phenotypes, by affected structure or process
Aspect: biological process

Genes whose perturbation gives this phenotype (2):
- glra4a (glycine receptor, alpha 4a): (arrested) WT + MO1-glra4a ZDB-PUB-060616-43
- glrbb (glycine receptor, beta b): (process quality) glrbb<tp221/tp221> ZDB-PUB-050607-5

Phenotype: synaptic transmission, glycinergic
The vesicular release of glycine from a presynapse, across a chemical synapse, the subsequent activation of glycine receptors at the postsynapse of a target cell (neuron, muscle, or secretory cell) and the effects of this activation on the postsynaptic membrane potential and ionic composition of the postsynaptic cytosol. This process encompasses both spontaneous and evoked release of neurotransmitter and all parts of synaptic vesicle exocytosis. Evoked transmission starts with the arrival of an action potential at the presynapse.
Identifier: GO:0060012
Synonyms: glycinergic synaptic transmission
Parent terms: is a chemical synaptic transmission
